Transcription factor: NKRF (NFKB repressing factor)
Species: Homo sapiens
Database: ChEA3 tissue library, retina
Content: genes co-expressed with the factor in samples of this tissue

Co-expressed genes (300):
RBMX2 RAE1 ARMCX5 DDX3X HMGXB4 FAM199X SRRD NONO ACTR5 ZNF845 ZNF749 TRMT6 CCT8 ZNF182 FASTKD5 XRN2 ZXDB ZNF473 RBM12 DKC1 TAF4 AC084219.2 MORF4L2 BTG3 RBBP9
PANK2 ZSCAN32 PRELID3B ESF1 ZBTB33 NXT1 DPM1 LL22NC03-80A10.6 RPRD1B ZNF565 MCTS2 PDRG1 ZNF137P ZNF449 EIF1 ARL2-SNX15 OSER1 COPS3 CSTF2 JADE3 USP27X MTCP1 SMARCA1 TBC1D20 ASXL1
ZNF263 SS18L1 YWHAE NANP RGL4 AP000275.65 MGME1 ZNF222 UTP14A GZF1 CTC-471F3.5 ZNF550 EOLA2 SMG8 ADNP DHX35 ZNF175 TTI1 GLOD4 ZNF823 IST1 CWC25 RBM39 ZNF227 NOP56
SNRPD3 YTHDF1 TOP1 HDAC8 XRCC6 AC006486.9 AKAP8 ABCB7 UBA2 HDHD5 TAFAZZIN UBE2A AC006449.1 AC006449.2 DDX27 AP2B1 CTNNBL1 BRCC3 HSPA13 MED14 SNX11 PITPNB TIMM8A ZNF324 NXT2
ZNF146 CRNKL1 ZNF468 GART PHF6 NUP50 MCM3AP FTSJ1 POLR3F PET117 PSMG1 RP11-592N21.1 C19orf44 PPP4R1L GID8 THOC2 MMGT1 ZNF77 ZNF343 CRLS1 RPA1 AHCYL1 MRGBP SNRPB2 PBDC1
RALGAPB RTL10 VAMP7 ST13 PHF5A UPF3B MRPL39 ARMCX6 MKKS PSMD7 EIF2S3 IFT52 ARMCX3 ZNF57 ZNF304 PFDN4 CDC42 RBBP7 GLA SRR ZNF816 CSNK2A1 YWHAB STEEP1 MORC2
UTP4 ZNF404 ZNF552 ATG4A ZNF45 UPRT ATXN1L ARFGEF2 SF3A1 FAM156A NAA20 CH17-258A22.4 SRSF6 AMER1 ZNF607 MBD1 TSR1 HNRNPA1P16 CDC42SE1 STX16 DIDO1 ATP11C CTD-2331H12.5 TCFL5 TMLHE
PHKA2 TXLNG TRPC4AP HEATR6 POLG2 AP1G1 KRT10-AS1 GOLPH3 RRN3 GP1BA PATL1 CRK RBMX ITCH C21orf91 KPTN MTMR1 RLIM CSE1L TMEM185A CRYZL1 ZSWIM3 ELK1 PDCD2L ZRSR2
DDTL DSN1 RPL7P57 SCML2 CASK RP4-734P14.4 EIF2S2 PCBP2 DONSON NR2C2AP OGT TM9SF4 ZNF587B C20orf204 LAS1L PIP5K1A HNRNPL USP9X LMAN1 UBE2Z MED31 ZNF274 RIOK3 LSM14B PSMD10
CTD-2583A14.11 RPS4X NPIPA3 SPIN2B CTA-246H3.11 ZNF235 ZNF461 GPR107 RP11-314N13.10 NPIPA7 AARS1 DRG1 UBE2G1 MAGOH DHX33 ZNF841 MLX RNF114 ZNF8-ERVK3-1 MIS12 KCMF1 ZNF799 IGLV5-52 YJEFN3 RP11-618P13.1
RPL17 NARS1 PISD VBP1 SLC25A17 PAIP1 KDM5C CTD-2161E19.1 RTCB BTN2A1 RP11-697E2.6 MBTPS2 UBE2V1 EWSR1 ZNF174 PAXBP1 AF011889.5 SMURF2P1 CLCN5 TRAPPC2B TCEAL1 DHX40 BCL2L1 PRMT5 CBX1
PIM2 PDXDC2P TRIP4 SAE1 MIS18A GABPA DDX19B CPT1B TOMM22 TP53TG5 ZNF324B EIF2AK1 RSL24D1 NEDD8-MDP1 TAF1 RPL21P3 RSL1D1 HDAC1 SLC7A6OS ZNF180 SYNRG ZNF317 DYNC1LI2 HAUS5 AK2
